Organism: Homo sapiens
Source: Enrichr library BioPlex 2017
Set type: proteins that physically interact with the named protein or belong to its complex
Resource: http://bioplex.hms.harvard.edu/

Genes (12):
AIRE, DNAAF19, DPPA4, FCF1, HSF2, NPPA, PI4KA, PLK2, RBFOX1, TBC1D22B, VAV1, ZIC1

Gene list: SDR9C7
